# Autosomal recessive primary immunodeficiency with defective spontaneous natural killer cell cytotoxicity ORPHA:437552

Organism: Homo sapiens
Source: Enrichr library Orphanet Augmented 2021
Set type: genes associated with a disease
Resource: http://www.orphadata.org/

Genes (101):
- ITGAX (integrin subunit alpha X)
- DPEP2 (dipeptidase 2)
- GIMAP4 (GTPase, IMAP family member 4)
- VNN2 (vanin 2)
- LCP2 (lymphocyte cytosolic protein 2)
- GIMAP5 (GTPase, IMAP family member 5)
- CD300LB (CD300 molecule like family member b)
- FPR1 (formyl peptide receptor 1)
- FYB1 (FYN binding protein 1)
- PTPRC (protein tyrosine phosphatase receptor type C)
- CSF3R (colony stimulating factor 3 receptor)
- CD300A (CD300a molecule)
- RNASE6 (ribonuclease A family member 6)
- LRRC25 (leucine rich repeat containing 25)
- GIMAP6 (GTPase, IMAP family member 6)
- CCR5 (C-C motif chemokine receptor 5)
- CCR1 (C-C motif chemokine receptor 1)
- MPEG1 (macrophage expressed 1)
- AIF1 (allograft inflammatory factor 1)
- CYBB (cytochrome b-245 beta chain)
- FGL2 (fibrinogen like 2)
- LILRB1 (leukocyte immunoglobulin like receptor B1)
- CD93 (CD93 molecule)
- C5AR1 (complement C5a receptor 1)
- FCGR3B (Fc gamma receptor IIIb)
- TYROBP (transmembrane immune signaling adaptor TYROBP)
- GIMAP7 (GTPase, IMAP family member 7)
- CTSS (cathepsin S)
- BIN2 (bridging integrator 2)
- LY86 (lymphocyte antigen 86)
- HCK (HCK proto-oncogene, Src family tyrosine kinase)
- FCGR2A (Fc gamma receptor IIa)
- FCGR2B (Fc gamma receptor IIb)
- PLEK (pleckstrin)
- LYZ (lysozyme)
- S100A8 (S100 calcium binding protein A8)
- FPR2 (formyl peptide receptor 2)
- FCRL6 (Fc receptor like 6)
- AQP9 (aquaporin 9)
- MS4A6A (membrane spanning 4-domains A6A)
- LST1 (leukocyte specific transcript 1)
- JAML (junction adhesion molecule like)
- SIGLEC9 (sialic acid binding Ig like lectin 9)
- PECAM1 (platelet and endothelial cell adhesion molecule 1)
- GIMAP1 (GTPase, IMAP family member 1)
- FGR (FGR proto-oncogene, Src family tyrosine kinase)
- P2RY13 (purinergic receptor P2Y13)
- GNLY (granulysin)
- HAVCR2 (hepatitis A virus cellular receptor 2)
- DOK2 (docking protein 2)
- NCF4 (neutrophil cytosolic factor 4)
- C1orf162 (chromosome 1 open reading frame 162)
- CD86 (CD86 molecule)
- CD163 (CD163 molecule)
- RGS18 (regulator of G protein signaling 18)
- SIGLEC1 (sialic acid binding Ig like lectin 1)
- CLEC7A (C-type lectin domain containing 7A)
- FCN1 (ficolin 1)
- LILRB2 (leukocyte immunoglobulin like receptor B2)
- AOAH (acyloxyacyl hydrolase)
- C3AR1 (complement C3a receptor 1)
- FGD2 (FYVE, RhoGEF and PH domain containing 2)
- CX3CR1 (C-X3-C motif chemokine receptor 1)
- C1QB (complement C1q B chain)
- CD53 (CD53 molecule)
- CCL4 (C-C motif chemokine ligand 4)
- IL10RA (interleukin 10 receptor subunit alpha)
- CYTH4 (cytohesin 4)
- CD300LF (CD300 molecule like family member f)
- IGSF6 (immunoglobulin superfamily member 6)
- SPI1 (Spi-1 proto-oncogene)
- CR1 (complement C3b/C4b receptor 1 (Knops blood group))
- MS4A14 (membrane spanning 4-domains A14)
- SASH3 (SAM and SH3 domain containing 3)
- CSF1R (colony stimulating factor 1 receptor)
- MYO1F (myosin IF)
- CLEC12A (C-type lectin domain family 12 member A)
- CD14 (CD14 molecule)
- FCGR2C (Fc gamma receptor IIc (gene/pseudogene))
- CD4 (CD4 molecule)
- ITGAM (integrin subunit alpha M)
- LILRA1 (leukocyte immunoglobulin like receptor A1)
- SLC11A1 (solute carrier family 11 member 1)
- SLA (Src like adaptor)
- NFAM1 (NFAT activating protein with ITAM motif 1)
- FCER1G (Fc epsilon receptor Ig)
- C1QA (complement C1q A chain)
- PARVG (parvin gamma)
- ITGB2 (integrin subunit beta 2)
- TLR8 (toll like receptor 8)
- FCGR3A (Fc gamma receptor IIIa)
- MS4A7 (membrane spanning 4-domains A7)
- MNDA (myeloid cell nuclear differentiation antigen)
- MS4A4A (membrane spanning 4-domains A4A)
- HK3 (hexokinase 3)
- CLEC10A (C-type lectin domain containing 10A)
- CD84 (CD84 molecule)
- VSIG4 (V-set and immunoglobulin domain containing 4)
- GIMAP8 (GTPase, IMAP family member 8)
- SIGLEC7 (sialic acid binding Ig like lectin 7)
- TAGAP (T cell activation RhoGTPase activating protein)
